# ovarian follicle stage II

Organism: Danio rerio
Source: Alliance of Genome Resources curated wild-type expression
Aspect: zebrafish anatomy

Stage II follicles (140-340 microns) contain a stage 2 oocyte.

Genes expressed here (73):
- paqr7b (progestin and adipoQ receptor family member VII, b): (Adult, RT-PCR) PMID:27580802
- lpla (lipoprotein lipase a): (Adult, RT-PCR) PMID:30364302
- cldn7b (claudin 7b): (Adult, RT-PCR) PMID:20553723
- actb2 (actin, beta 2): (Adult, RT-PCR) PMID:16700073
- cldng (claudin g): (Adult, RT-PCR) PMID:20553723
- cyp19a1a (cytochrome P450 family 19 subfamily A member 1a): (Adult, RT-PCR) PMID:16700073; (Adult, RT-PCR) PMID:26719066; 1 more
- cldn2 (claudin 2): (Adult, RT-PCR) PMID:20553723
- cldn8.1 (claudin 8.1): (Adult, RT-PCR) PMID:20553723
- hsd3b2 (hydroxy-delta-5-steroid dehydrogenase, 3 beta- and steroid delta-isomerase 2): (Adult, RT-PCR) PMID:16700073
- adamts8a (ADAM metallopeptidase with thrombospondin type 1 motif, 8a): (Adult, RT-PCR) PMID:30279677
- lhcgr (luteinizing hormone/choriogonadotropin receptor): (Adult, RT-PCR) PMID:27580802; (Adult, RT-PCR) PMID:15728794
- cldna (claudin a): (Adult, RT-PCR) PMID:20553723
- tacr3a (tachykinin receptor 3a): (Adult, RT-PCR) PMID:27580802
- igfbp5b (insulin like growth factor binding protein 5b): (Adult, RT-PCR) PMID:31170402
- egfra (epidermal growth factor receptor a (erythroblastic leukemia viral (v-erb-b) oncogene homolog, avian)): (Adult, RT-PCR) PMID:35111746
- paqr8 (progestin and adipoQ receptor family member VIII): (Adult, RT-PCR) PMID:27580802
- oclnb (occludin b): (Adult, RT-PCR) PMID:20553723
- amh (anti-Mullerian hormone): (Adult, RT-PCR) PMID:30364302
- h2az2a (H2A.Z variant histone 2a): (Adult, RT-PCR) PMID:19025614
- bmp15 (bone morphogenetic protein 15): (Adult, RT-PCR) PMID:16210364
- cyp2p6 (cytochrome P450, family 2, subfamily P, polypeptide 6): (Adult, RNA in situ) PMID:17157820
- zp2.5 (zona pellucida glycoprotein 2, tandem duplicate 5): (Adult, RT-PCR) PMID:30364302
- tac3a (tachykinin precursor 3a): (Adult, RT-PCR) PMID:27580802
- igfbp6a (insulin like growth factor binding protein 6a): (Adult, RT-PCR) PMID:31170402
- rag1 (recombination activating 1): (Adult, RNA in situ) PMID:16996591
- fads2 (fatty acid desaturase 2): (Adult, RT-PCR) PMID:19025614
- inha (inhibin subunit alpha): (Adult, RT-PCR) PMID:30364302; (Adult, RT-PCR) PMID:19602521
- mmp2 (matrix metallopeptidase 2): (Adult, RT-PCR) PMID:30279677
- ptges2 (prostaglandin E synthase 2): (Adult, RT-PCR) PMID:18722378
- pgrmc1 (progesterone receptor membrane component 1): (Adult, RT-PCR) PMID:30319543
- mt2 (metallothionein 2): (Adult, RNA in situ) PMID:16526958
- adam8b (ADAM metallopeptidase domain 8b): (Adult, RT-PCR) PMID:30279677
- cldn11b (claudin 11b): (Adult, RT-PCR) PMID:20553723
- egfrb (epidermal growth factor receptor b (erythroblastic leukemia viral (v-erb-b) oncogene homolog, avian)): (Adult, RT-PCR) PMID:35111746
- egf (epidermal growth factor): (Adult, RT-PCR) PMID:35111746
- cldnb (claudin b): (Adult, RT-PCR) PMID:20553723
- npm2b (nucleophosmin/nucleoplasmin, 2b): (Juvenile:Days 45-89, western) PMID:25009208
- fshr (follicle stimulating hormone receptor): (Adult, RT-PCR) PMID:15728794; (Adult, RT-PCR) PMID:30364302; 1 more
- plcg1 (phospholipase C, gamma 1): (Adult, RT-PCR) PMID:18722378
- slc2a1b (solute carrier family 2 member 1b): (Adult, RT-PCR) PMID:33945997
- cldn3c (claudin 3c): (Adult, RT-PCR) PMID:20553723
- bmpr2b (bone morphogenetic protein receptor type 2b): (Adult, RNA in situ) PMID:31399485
- hsd17b1 (hydroxysteroid 17-beta dehydrogenase 1): (Adult, RT-PCR) PMID:16700073
- rplp0 (ribosomal protein, large, P0): (Adult, RT-PCR) PMID:16700073
- cldn1 (claudin 1): (Adult, RT-PCR) PMID:20553723
- cldnd (claudin d): (Adult, RT-PCR) PMID:20553723
- ptgs2a (prostaglandin-endoperoxide synthase 2a): (Adult, RT-PCR) PMID:18722378
- pla2g4ab (phospholipase A2, group IVAb (cytosolic, calcium-dependent)): (Adult, RT-PCR) PMID:29326060
- pla2g4aa (phospholipase A2, group IVAa (cytosolic, calcium-dependent)): (Adult, RT-PCR) PMID:29326060; (Adult, RT-PCR) PMID:18722378
- igfbp3 (insulin like growth factor binding protein 3): (Adult, RT-PCR) PMID:31170402
- inhbaa (inhibin subunit beta Aa): (Adult, RT-PCR) PMID:30364302
- cyp11a1.1 (cytochrome P450 family 11 subfamily A member 1, tandem duplicate 1): (Adult, RT-PCR) PMID:16700073
- cldni (claudin i): (Adult, RT-PCR) PMID:20553723
- oclna (occludin a): (Adult, RT-PCR) PMID:20553723
- star (steroidogenic acute regulatory protein): (Adult, RT-PCR) PMID:16700073
- cyp17a1 (cytochrome P450 family 17 subfamily A member 1): (Adult, RT-PCR) PMID:16700073
- gadd45ga (growth arrest and DNA damage inducible gamma a): (Adult, RT-PCR) PMID:30364302
- elovl5 (ELOVL fatty acid elongase 5): (Adult, RT-PCR) PMID:19025614
- notch3 (notch receptor 3): (Adult, RT-PCR) PMID:30364302
- igfbp1b (insulin like growth factor binding protein 1b): (Adult, RT-PCR) PMID:31170402
- nanos3 (nanos homolog 3): (Juvenile:Days 45-89, RNA in situ) PMID:17418113
- igfbp1a (insulin like growth factor binding protein 1a): (Adult, RT-PCR) PMID:31170402
- hsd17b3 (hydroxysteroid 17-beta dehydrogenase 3): (Adult, RT-PCR) PMID:16700073
- tac3b (tachykinin precursor 3b): (Adult, RT-PCR) PMID:27580802
- igf3 (insulin-like growth factor 3): (Adult, western) PMID:21084715; (Juvenile:Days 30-44, RT-PCR) PMID:21084715; 2 more
- mmp9 (matrix metallopeptidase 9): (Adult, RT-PCR) PMID:30279677
- zp2.1 (zona pellucida glycoprotein 2, tandem duplicate 1): (Adult, RT-PCR) PMID:30364302
- rag2 (recombination activating gene 2): (Adult, RNA in situ) PMID:16996591
- cldn12 (claudin 12): (Adult, RT-PCR) PMID:20553723
- marchf4b (membrane associated ring-CH-type finger 4b): (Adult, RT-PCR) PMID:30364302
- tacr3l (tachykinin receptor 3-like): (Adult, RT-PCR) PMID:27580802
- adamts1 (ADAM metallopeptidase with thrombospondin type 1 motif, 1): (Adult, RT-PCR) PMID:30279677
- ptgs1 (prostaglandin-endoperoxide synthase 1): (Adult, RT-PCR) PMID:18722378

Further genes annotated to more specific terms (84):
acvr2ba, adad1, alg13, ambra1a, ambra1b, bdnf, bmi1a, bmpr1bb, bmpr2a, brca2, buc, ca15b, calub, ccnb1, cdk21, cdk6, celf1, cth1, ctnnb1, dazl, ddx4, ddx5, e2f5, eed, eef1a1a,
eif4e1b, ezh1, ezh2, fanca, fancg, fancl, gdf9, gnaq, gnrhr2, grip2a, h2af1al, h2ax, hemgn, ifitm1, ifitm5, insra, insrb, lsm14b, magoh, mir202, mos, nanog, ngfb, npm2a, npvf,
ntrk1, nup214, org, pcgf1, pcgf5a, pcgf5b, pglyrp2, pgr, pgrmc2, phc2a, pou5f3, pum2, rbbp4, rbpms2b, rnf2, ror1, rp2, rspo1, slbp2, smc1b, spsb1, spsb4a, stau1, suz12a, tdrd1,
unga, vrtn, vtg3, wnt5a, wnt8a, wwtr1, zar1, zfyve26, znf711

Identifier: ZFA:0001265
Synonyms: ovarian follicle stage 2; ovarian follicles stage II
Parent terms: is a ovarian follicle
Child terms with annotated genes: oocyte stage II (91)
